# sno(s)RNA 3'-end processing

Organism: Drosophila melanogaster
Source: Gene Ontology annotations
Aspect: biological process
Evidence codes: IMP mutant phenotype

Any process involved in forming the mature 3' end of a snoRNA family molecule, also referred to as an sRNA in Archaea.

Genes annotated directly (1):
- Rexo5 (RNA exonuclease 5): involved in, IMP PMID:29045842

Further genes annotated to more specific terms (9):
- CG10909 (uncharacterized protein)
- Fib (Fibrillarin)
- Mtr3 (Mtr3)
- Nop60B (Nucleolar protein at 60B)
- Rrp4 (Rrp4)
- Rrp40 (Ribosomal RNA processing 40)
- Rrp46 (Rrp46)
- Rrp6 (Rrp6)
- Ski6 (Ski6)

Identifier: GO:0031126
Synonyms: sno(s)RNA 3' end processing
Parent terms: is a RNA 3'-end processing; is a sno(s)RNA processing
Child terms with annotated genes: box C/D sno(s)RNA 3'-end processing (2); box H/ACA sno(s)RNA 3'-end processing (1); poly(A)-dependent snoRNA 3'-end processing (6)
